# positive regulation of interleukin-10 production (GO:0032733)

Organism: Homo sapiens
Source: miEAA, GO Annotations indirect mature

microRNAs (613):
hsa-miR-6780a-5p, hsa-miR-4720-3p, hsa-miR-6870-3p, hsa-miR-3194-5p, hsa-miR-193b-5p, hsa-miR-6753-3p, hsa-miR-744-3p, hsa-miR-149-5p, hsa-miR-3658, hsa-miR-6798-5p, hsa-miR-34a-3p, hsa-miR-374c-3p, hsa-miR-4798-5p, hsa-miR-1915-3p, hsa-miR-6753-5p, hsa-miR-5003-3p, hsa-miR-214-3p, hsa-miR-3977, hsa-miR-205-5p, hsa-miR-6890-3p, hsa-miR-320c, hsa-miR-155-5p, hsa-miR-6881-3p, hsa-miR-145-5p, hsa-let-7i-5p,
hsa-let-7g-3p, hsa-miR-103a-2-5p, hsa-miR-99b-3p, hsa-miR-4742-5p, hsa-miR-4709-5p, hsa-miR-6072, hsa-miR-642b-3p, hsa-miR-3689b-3p, hsa-miR-375-3p, hsa-miR-218-5p, hsa-miR-642a-3p, hsa-miR-8082, hsa-miR-4670-3p, hsa-miR-6726-3p, hsa-miR-5698, hsa-miR-6862-3p, hsa-miR-1200, hsa-miR-214-5p, hsa-miR-4455, hsa-miR-6744-3p, hsa-miR-3136-5p, hsa-miR-1277-5p, hsa-miR-574-5p, hsa-miR-200b-3p, hsa-miR-4691-5p,
hsa-miR-4465, hsa-miR-766-5p, hsa-miR-383-5p, hsa-miR-202-3p, hsa-miR-106a-3p, hsa-miR-4766-5p, hsa-miR-450a-1-3p, hsa-miR-574-3p, hsa-miR-124-5p, hsa-miR-223-5p, hsa-miR-3179, hsa-miR-17-5p, hsa-miR-640, hsa-miR-575, hsa-miR-4495, hsa-miR-3120-3p, hsa-miR-3188, hsa-miR-338-5p, hsa-miR-106a-5p, hsa-miR-6807-5p, hsa-miR-1199-5p, hsa-miR-1236-3p, hsa-miR-504-5p, hsa-miR-708-5p, hsa-miR-92a-3p,
hsa-miR-940, hsa-miR-302b-3p, hsa-miR-5000-3p, hsa-miR-302b-5p, hsa-miR-24-3p, hsa-miR-4703-3p, hsa-miR-6499-3p, hsa-miR-4324, hsa-miR-219a-1-3p, hsa-miR-1266-5p, hsa-miR-548aq-3p, hsa-miR-455-3p, hsa-miR-1468-5p, hsa-miR-7158-5p, hsa-miR-8052, hsa-miR-6809-3p, hsa-miR-6837-5p, hsa-miR-466, hsa-miR-875-3p, hsa-miR-331-3p, hsa-miR-6741-3p, hsa-miR-122-3p, hsa-miR-512-3p, hsa-miR-6516-5p, hsa-miR-4685-5p,
hsa-miR-3689a-3p, hsa-miR-205-3p, hsa-miR-4731-5p, hsa-miR-6884-5p, hsa-miR-424-5p, hsa-miR-9-5p, hsa-miR-6847-3p, hsa-miR-4439, hsa-miR-4643, hsa-miR-4651, hsa-miR-6799-5p, hsa-miR-6819-5p, hsa-miR-6821-3p, hsa-miR-548az-3p, hsa-miR-4698, hsa-miR-6760-5p, hsa-miR-500b-3p, hsa-miR-4659b-3p, hsa-miR-3182, hsa-miR-5190, hsa-miR-142-3p, hsa-miR-3925-5p, hsa-miR-4525, hsa-miR-561-5p, hsa-miR-4319,
hsa-miR-548ah-3p, hsa-miR-5011-5p, hsa-miR-4509, hsa-miR-4458, hsa-miR-548a-3p, hsa-miR-124-3p, hsa-miR-148a-3p, hsa-let-7b-5p, hsa-miR-6501-5p, hsa-miR-450b-5p, hsa-miR-6858-3p, hsa-miR-6857-3p, hsa-miR-6779-5p, hsa-miR-658, hsa-miR-16-5p, hsa-miR-204-5p, hsa-miR-365b-5p, hsa-miR-5681a, hsa-miR-548b-3p, hsa-miR-20a-5p, hsa-miR-23a-5p, hsa-miR-4645-5p, hsa-miR-876-5p, hsa-miR-302c-3p, hsa-miR-642a-5p,
hsa-miR-651-3p, hsa-miR-6793-3p, hsa-miR-323a-3p, hsa-miR-4699-3p, hsa-miR-197-3p, hsa-miR-4279, hsa-miR-519d-3p, hsa-miR-6747-3p, hsa-miR-4436a, hsa-miR-527, hsa-miR-6730-5p, hsa-miR-6746-5p, hsa-miR-874-3p, hsa-miR-1275, hsa-miR-4420, hsa-miR-365a-5p, hsa-miR-125a-3p, hsa-miR-1233-3p, hsa-miR-1251-3p, hsa-miR-29c-3p, hsa-miR-532-5p, hsa-miR-4757-5p, hsa-miR-675-5p, hsa-miR-6868-3p, hsa-miR-615-3p,
hsa-miR-1343-3p, hsa-miR-383-3p, hsa-miR-26b-5p, hsa-miR-181b-2-3p, hsa-miR-195-5p, hsa-miR-510-3p, hsa-miR-665, hsa-miR-6832-3p, hsa-miR-3646, hsa-miR-6872-3p, hsa-miR-4499, hsa-miR-20b-5p, hsa-miR-452-3p, hsa-miR-22-3p, hsa-miR-4284, hsa-miR-19b-3p, hsa-miR-4673, hsa-miR-765, hsa-miR-503-3p, hsa-miR-324-5p, hsa-miR-3680-3p, hsa-miR-557, hsa-miR-3922-5p, hsa-miR-4500, hsa-miR-593-3p,
hsa-miR-888-3p, hsa-miR-1976, hsa-miR-4802-3p, hsa-miR-181b-3p, hsa-miR-1224-3p, hsa-miR-194-5p, hsa-miR-1-3p, hsa-miR-377-5p, hsa-miR-4705, hsa-miR-4744, hsa-miR-186-5p, hsa-miR-150-3p, hsa-let-7g-5p, hsa-miR-548n, hsa-miR-7111-5p, hsa-miR-193a-3p, hsa-miR-335-5p, hsa-miR-4313, hsa-miR-410-5p, hsa-miR-8485, hsa-miR-3978, hsa-miR-6890-5p, hsa-miR-520h, hsa-miR-601, hsa-miR-7110-3p,
hsa-miR-4772-3p, hsa-miR-744-5p, hsa-miR-1181, hsa-let-7f-5p, hsa-miR-6883-5p, hsa-miR-1913, hsa-miR-4664-5p, hsa-miR-3199, hsa-miR-1225-3p, hsa-miR-5581-5p, hsa-miR-6852-5p, hsa-miR-4644, hsa-miR-1288-5p, hsa-miR-625-5p, hsa-miR-3614-5p, hsa-miR-6717-5p, hsa-miR-6867-5p, hsa-miR-764, hsa-miR-6727-3p, hsa-miR-6866-3p, hsa-miR-526b-5p, hsa-miR-4303, hsa-miR-6892-3p, hsa-miR-1281, hsa-miR-8065,
hsa-miR-3689c, hsa-miR-3074-5p, hsa-miR-4665-5p, hsa-miR-150-5p, hsa-miR-130b-3p, hsa-miR-324-3p, hsa-miR-4668-5p, hsa-miR-4685-3p, hsa-miR-603, hsa-miR-4780, hsa-miR-3126-5p, hsa-miR-6778-3p, hsa-miR-21-3p, hsa-miR-7106-5p, hsa-miR-6792-5p, hsa-miR-362-3p, hsa-miR-106b-5p, hsa-miR-4522, hsa-miR-1297, hsa-let-7e-5p, hsa-miR-203a-3p, hsa-miR-3941, hsa-miR-29b-1-5p, hsa-miR-138-5p, hsa-miR-6762-3p,
hsa-miR-570-3p, hsa-miR-30c-1-3p, hsa-miR-520a-3p, hsa-miR-302e, hsa-miR-6878-5p, hsa-miR-548ae-3p, hsa-miR-3121-3p, hsa-miR-10a-5p, hsa-miR-4790-3p, hsa-miR-7152-5p, hsa-miR-4252, hsa-miR-326, hsa-miR-5693, hsa-miR-3674, hsa-miR-6869-5p, hsa-miR-4753-5p, hsa-miR-134-5p, hsa-miR-670-3p, hsa-miR-429, hsa-miR-548e-3p, hsa-miR-345-5p, hsa-miR-1263, hsa-miR-877-3p, hsa-miR-1234-3p, hsa-miR-4430,
hsa-miR-6754-5p, hsa-miR-3677-5p, hsa-miR-125b-5p, hsa-miR-6789-3p, hsa-miR-30c-2-3p, hsa-miR-5581-3p, hsa-miR-4503, hsa-miR-4306, hsa-miR-15b-5p, hsa-miR-146b-5p, hsa-miR-1248, hsa-miR-6829-3p, hsa-miR-1304-5p, hsa-miR-365a-3p, hsa-miR-1273h-5p, hsa-miR-6813-3p, hsa-miR-302d-3p, hsa-miR-190a-3p, hsa-miR-1249-3p, hsa-miR-4275, hsa-miR-5589-3p, hsa-miR-3122, hsa-let-7a-2-3p, hsa-miR-103b, hsa-miR-652-3p,
hsa-miR-4733-3p, hsa-miR-141-5p, hsa-miR-488-3p, hsa-miR-103a-3p, hsa-miR-3152-3p, hsa-miR-5196-3p, hsa-miR-320a-3p, hsa-miR-3167, hsa-miR-504-3p, hsa-miR-483-3p, hsa-miR-922, hsa-miR-513a-5p, hsa-miR-6788-5p, hsa-miR-6833-3p, hsa-miR-181d-5p, hsa-miR-7161-5p, hsa-miR-520e-3p, hsa-miR-6749-3p, hsa-miR-1179, hsa-miR-200c-3p, hsa-miR-101-3p, hsa-miR-331-5p, hsa-miR-425-3p, hsa-miR-15a-5p, hsa-miR-380-5p,
hsa-miR-7113-5p, hsa-miR-1183, hsa-miR-6514-3p, hsa-miR-4676-5p, hsa-miR-630, hsa-miR-4659a-3p, hsa-miR-7-5p, hsa-miR-23b-5p, hsa-miR-4727-3p, hsa-miR-6812-5p, hsa-miR-4438, hsa-miR-6876-5p, hsa-miR-6855-3p, hsa-miR-6875-5p, hsa-miR-211-3p, hsa-miR-608, hsa-miR-507, hsa-miR-4496, hsa-miR-519a-3p, hsa-miR-193b-3p, hsa-miR-2276-5p, hsa-miR-5192, hsa-miR-5193, hsa-miR-3913-5p, hsa-miR-3177-5p,
hsa-miR-6515-3p, hsa-miR-4740-3p, hsa-miR-377-3p, hsa-miR-6783-3p, hsa-miR-7107-3p, hsa-miR-548x-3p, hsa-miR-3202, hsa-miR-6845-3p, hsa-miR-5683, hsa-miR-1178-3p, hsa-miR-372-3p, hsa-miR-4423-5p, hsa-miR-485-5p, hsa-miR-363-5p, hsa-miR-5189-3p, hsa-miR-23a-3p, hsa-miR-8084, hsa-miR-6771-5p, hsa-miR-149-3p, hsa-miR-4534, hsa-miR-6732-3p, hsa-miR-136-5p, hsa-miR-454-3p, hsa-miR-34b-5p, hsa-miR-1237-3p,
hsa-miR-4728-5p, hsa-miR-942-5p, hsa-miR-223-3p, hsa-miR-498-5p, hsa-miR-4469, hsa-miR-548j-3p, hsa-miR-6511b-3p, hsa-miR-888-5p, hsa-miR-660-3p, hsa-miR-526b-3p, hsa-miR-153-3p, hsa-miR-138-2-3p, hsa-miR-1299, hsa-miR-544a, hsa-miR-410-3p, hsa-miR-548ar-3p, hsa-miR-571, hsa-miR-146a-5p, hsa-miR-885-3p, hsa-miR-5706, hsa-miR-6894-3p, hsa-miR-125a-5p, hsa-miR-4433b-3p, hsa-miR-4452, hsa-miR-335-3p,
hsa-miR-6797-5p, hsa-miR-544b, hsa-miR-6838-5p, hsa-miR-1294, hsa-miR-7154-3p, hsa-miR-6891-3p, hsa-miR-4707-3p, hsa-miR-4778-3p, hsa-miR-192-5p, hsa-miR-486-3p, hsa-miR-4287, hsa-miR-4768-5p, hsa-miR-4714-3p, hsa-miR-5089-5p, hsa-miR-152-3p, hsa-miR-4684-5p, hsa-miR-3943, hsa-miR-4297, hsa-miR-497-5p, hsa-miR-200a-3p, hsa-miR-548av-3p, hsa-miR-2467-5p, hsa-miR-373-3p, hsa-miR-4672, hsa-miR-212-5p,
hsa-miR-25-5p, hsa-miR-6077, hsa-miR-30b-3p, hsa-miR-152-5p, hsa-miR-107, hsa-miR-185-5p, hsa-miR-548g-3p, hsa-miR-676-5p, hsa-miR-6513-5p, hsa-miR-4518, hsa-miR-5010-5p, hsa-miR-511-3p, hsa-miR-542-3p, hsa-miR-618, hsa-miR-6792-3p, hsa-miR-4295, hsa-miR-215-5p, hsa-miR-3652, hsa-miR-1307-3p, hsa-miR-130a-3p, hsa-miR-17-3p, hsa-miR-6765-5p, hsa-miR-6764-5p, hsa-miR-6751-3p, hsa-miR-548f-3p,
hsa-miR-595, hsa-miR-548aj-3p, hsa-let-7a-5p, hsa-miR-637, hsa-miR-520g-3p, hsa-miR-1247-3p, hsa-miR-211-5p, hsa-miR-4516, hsa-miR-4724-3p, hsa-miR-4424, hsa-miR-3975, hsa-miR-4710, hsa-miR-1304-3p, hsa-miR-6747-5p, hsa-miR-6825-5p, hsa-miR-4537, hsa-miR-361-5p, hsa-miR-328-3p, hsa-miR-98-5p, hsa-miR-3134, hsa-miR-6875-3p, hsa-miR-21-5p, hsa-miR-520b-3p, hsa-miR-4738-3p, hsa-miR-3614-3p,
hsa-miR-6871-3p, hsa-miR-181a-5p, hsa-miR-4763-5p, hsa-miR-129-5p, hsa-miR-6894-5p, hsa-miR-191-3p, hsa-miR-6742-3p, hsa-miR-545-3p, hsa-miR-4323, hsa-miR-1266-3p, hsa-miR-3174, hsa-miR-7151-3p, hsa-miR-6768-3p, hsa-miR-518a-5p, hsa-miR-939-3p, hsa-let-7c-5p, hsa-miR-548am-3p, hsa-miR-26a-5p, hsa-miR-188-5p, hsa-miR-148b-3p, hsa-miR-891b, hsa-miR-301b-3p, hsa-miR-4782-5p, hsa-miR-648, hsa-miR-548aw,
hsa-miR-4638-5p, hsa-miR-4722-3p, hsa-miR-367-5p, hsa-miR-3666, hsa-miR-6870-5p, hsa-miR-302d-5p, hsa-miR-4513, hsa-miR-4793-5p, hsa-miR-6790-3p, hsa-miR-6878-3p, hsa-miR-371b-3p, hsa-miR-1273c, hsa-miR-5699-5p, hsa-miR-329-3p, hsa-miR-4723-5p, hsa-miR-342-5p, hsa-let-7d-5p, hsa-miR-4678, hsa-miR-5589-5p, hsa-miR-6802-3p, hsa-miR-421, hsa-miR-4680-3p, hsa-miR-302a-3p, hsa-miR-4270, hsa-miR-337-3p,
hsa-miR-6791-3p, hsa-miR-4682, hsa-miR-93-5p, hsa-miR-4717-3p, hsa-miR-451a, hsa-miR-6128, hsa-miR-181b-5p, hsa-miR-1324, hsa-miR-5586-3p, hsa-miR-6784-3p, hsa-miR-887-5p, hsa-miR-1911-3p, hsa-miR-4804-3p, hsa-miR-1468-3p, hsa-miR-548u, hsa-miR-6737-5p, hsa-miR-6873-3p, hsa-miR-623, hsa-miR-6809-5p, hsa-miR-1249-5p, hsa-miR-652-5p, hsa-miR-4441, hsa-miR-6516-3p, hsa-miR-9500, hsa-miR-6511a-3p,
hsa-miR-122-5p, hsa-miR-3664-5p, hsa-miR-6086, hsa-miR-4476, hsa-miR-301a-3p, hsa-miR-6811-3p, hsa-miR-100-5p, hsa-miR-520c-3p, hsa-miR-6506-5p, hsa-miR-320b, hsa-miR-4777-3p, hsa-miR-18a-3p, hsa-miR-3118, hsa-miR-619-5p, hsa-miR-6785-5p, hsa-miR-6769a-3p, hsa-miR-6780b-3p, hsa-miR-4694-3p, hsa-miR-516b-5p, hsa-miR-186-3p, hsa-miR-340-5p, hsa-miR-4466, hsa-miR-6513-3p, hsa-miR-520d-3p, hsa-miR-497-3p,
hsa-miR-4460, hsa-miR-299-5p, hsa-miR-873-3p, hsa-miR-4485-5p, hsa-miR-6777-3p, hsa-miR-29b-3p, hsa-miR-4742-3p, hsa-miR-7977, hsa-miR-4789-3p, hsa-miR-3135b, hsa-miR-8053, hsa-miR-34a-5p, hsa-miR-4746-3p
